GO term: regulation of platelet-derived growth factor receptor-beta signaling pathway
Species: Rattus norvegicus
Database: Gene Ontology annotations
Description: Any process that modulates the frequency, rate or extent of platelet-derived growth factor receptor-beta signaling pathway.
Identifier: GO:2000586
Synonyms: regulation of betaPDGF receptor signaling pathway; regulation of PDGF receptor-beta signaling pathway; regulation of PDGFR-beta signaling pathway; regulation of platelet-derived growth factor receptor-beta signalling pathway
Parent terms: is a regulation of platelet-derived growth factor receptor signaling pathway
Regulates: regulates platelet-derived growth factor receptor-beta signaling pathway
Child terms with annotated genes: negative regulation of platelet-derived growth factor receptor-beta signaling pathway (4); positive regulation of platelet-derived growth factor receptor-beta signaling pathway (3)
Aspect: biological process
Evidence codes: ISO sequence orthology

Genes annotated directly (1):
- Lox (lysyl oxidase): acts upstream of or within, ISO

Further genes annotated to more specific terms (7):
Glrx Hip1 Hip1r Lrp1 Myocd Ptpn2 Src
